# NAD biosynthetic process (GO:0009435)

Organism: Danio rerio
Source: FishEnrichr library GO Biological Process GeneRIF Predicted zscore
Set type: genes predicted for the term from their co-expression with genes already linked to it

Genes (78):
abrab, aicda, amh, arl13b, avpr1ab, bbs7, casp3a, casp8, cd180, cebp1, cebpa, cldnb, cxcl8a, cyp21a2, dnaaf11, dzip1l, egfra, elovl5, erg, fam49a, fgf1a, fgf23, fli1rs, foxg1a, foxq1a,
gadd45aa, gas7a, gcgrb, gnb1a, grk5, hif1aa, hs3st1l2, ifng1r, il1b, il6r, insm1a, kcnj13, klf2b, ly86, map1b, marchf8, mbd4, mcu, mef2b, mical2b, mmp25b, mpx, mtf1, mul2, ndel1b,
nocta, nqo1, nr5a1a, ostn, pax1b, pcdh15a, pmaip1, prune2, pth4, rac2, reep6, scinlb, selp, sigirr, slc12a10.2, slc30a10, slc4a1b, smad7, spi1b, sqstm1, sting1, tcf21, thraa, trib3, upk3b,
vipas39, wasb, xbp1
